Transcription factor: PTEN (phosphatase and tensin homolog) (part 1 of 3)
Species: Homo sapiens
Database: TFLink, small- and large-scale evidence

Targets (9756):
ACOT4, PHOSPHO1, TMEM179B, INTS6, HIC2, MEF2A, TNIP1, NTF4, SEMA3D, ABCB10, TMEM151B, KRTAP17-1, TLK1, SCAMP5, ZNF121, CBFB, KNTC1, TRPT1, ZCCHC2, ZBED4, RALB, TYW5, BOD1, TNC, TAF2,
EXOC3L4, EXOSC7, GRSF1, IMP4, RRP12, RAB15, GOLGA1, COMMD2, ZFP36L1, TDRD9, SFT2D3, ADGRG6, RBMS1, YTHDF2, NPC1, PPIC, ROBO3, OSBPL11, GLT8D2, CLK2, DAP, SLC35G3, CNTD1, MAP4K4, SMKR1,
ACTB, RFLNA, POMK, SULF2, SGSM1, CRLF1, PUS3, PLEKHJ1, ZFR2, NPAS1, DLGAP2, RBX1, DTX4, MYLIP, NIT2, CPNE8, ETNPPL, INSL3, KLC3, RELN, DDX41, BYSL, FAM3B, MRPS5, USP6NL,
PWWP3A, ANKRD20A4P, VCPKMT, L3MBTL3, PRAME, APBA1, ANPEP, CTSH, NUCB2, SLC43A1, AMPD2, PLEKHM3, CATSPERG, MUCL1, C5orf24, ACSM3, COG1, ORC1, PNMT, PEX14, ARID3A, NDUFS2, ETS1, RTN1, LRRC41,
EDA, PRKG1, TRIM35, BCAS4, SCGB3A1, ZBED8, LANCL3, GAPVD1, PLP2, PPM1L, NUSAP1, ZNF273, SLC51A, CHMP1B, SH3PXD2A, RESP18, XRCC2, FRMPD4, ZNF623, ALK, MDH1, GNAS, ANO7, RORA, SLC2A10,
NR5A1, SH2B2, UAP1, GPR153, CAV1, SPATA22, CIRBP, DERPC, TFAP4, LAMP1, ANP32E, SYCE1, MTA3, SCGB2B2, ZBTB18, TMEM170B, SAXO5, ELOVL2, DLX4, MRPL10, VEZT, CSRP1, TNRC18, FKBP1C, C19orf67,
TCF4, UBE2G2, TMEM242, IPO13, PCNX3, UNC5C, FAHD1, EIF4H, COQ5, TFAP2A, ZNF107, ALKBH5, ADGRF4, PDK4, DGKZ, MRPS25, DRAM1, DMAC2, KCNJ4, XPO6, TJP3, ABHD17C, MCAT, CKS2, BRD1,
MIGA2, SNAPC3, TRIB3, MARK2, SYMPK, ZNF586, SEMA3F, KLHL17, PRPS1, C1orf50, BRCC3, RPL13A, VAMP3, ZNF521, GFRA3, FURIN, CARMIL3, TMEM60, TMEM275, BOC, SLC26A11, MIF4GD, SDC4, SMAGP, ATP11B,
KRTAP5-5, ZMYND10, ALDH18A1, ADGRE3, SLC16A9, MAPK7, PRMT2, CTSA, EIF2B2, CCDC88A, CLMP, C10orf67, AK7, SLC19A1, COPA, PANK2, UGCG, PCCA, GZF1, ERP44, RNF130, MALSU1, ANO1, AKAP12, GPX2,
PGP, RASL10B, SANBR, TLL2, NWD2, ARSI, HMSD, RSBN1L, SORBS2, EPC1, UBE3A, QSER1, GLRX2, EWSR1, DNER, USP35, CD82, RFX7, CD47, CPA4, NRCAM, ZNF672, AXIN2, ST3GAL5, GXYLT1,
UNKL, ST6GALNAC4, RRM2B, DIRAS2, VAX2, ZCCHC4, ARX, NEK10, PBK, BSDC1, FTCDNL1, MPPED2, LDLRAP1, ALG11, UBL7, NR2F2, LRP5L, RHBDD3, PTPMT1, C2orf42, ATP8A2, MEIOB, PPP6C, YEATS2, PLTP,
NAB2, ADAMTS16, AFF2, RPL23, CXXC5, ANKRD9, TMEM150A, OSBPL8, REM1, ANAPC5, PROSER3, BABAM2, EMC4, A4GALT, ERN2, NAT9, SIX1, TEX10, FERRY3, ACSL3, PSMB9, GPR3, CIMAP1D, ULBP1, DUOX1,
BNC2, NDUFS6, WRN, GRN, P3H3, BACH1, CELSR2, SPMAP2L, LRRK2, MCOLN1, PTPRM, RPL3L, ZNF511, ANKRD40, SLC50A1, CHPF, RPL3, MAP2K4, PYGO1, SMARCA4, FAF2, TIMM29, ANO10, DMWD, SORCS1,
TBC1D14, GARS1, CBLN3, TUBB2A, RPAP2, PRKRA, RGS14, RASA2, POLE4, ANKRD36B, AK2, CASC3, ZNF609, GRK6, IRGM, PNPLA5, DRC8, NPAP1, LLPH, TNFAIP3, GIMAP5, SLC45A3, DNAJA3, KIAA1143, FBXO45,
GMEB1, DHPS, PLD4, ZNF346, SLC27A5, SERINC2, MED13L, IGF2BP2, PRKCD, GREM2, ZNF385A, BSPRY, MED26, RMDN1, STXBP2, SLC1A7, CBX2, TIPARP, TIRAP, HIVEP3, MPDU1, SLC4A2, IQANK1, TRAPPC3, TRIM44,
BCL2L12, C1QTNF1, CHIC2, HPS1, PPP1R13B, B4GALNT4, NDRG3, API5, YDJC, CENPV, ZNF821, ASXL3, RESF1, CCDC121, RAP1GAP, MRPS31, PGR, PTGER1, ZNF331, EIF2B4, CCNQ, USP19, ARHGEF2, TMEM222, IFNA10,
DENND2B, MRPS6, ARSA, GGCX, USF1, SSBP1, FAM124A, YJU2, WDR45B, GATC, KCTD9, DPM3, COPS7B, TTLL12, GDAP1L1, PTPRN, RGS19, IPO8, TRIB1, GNAT2, BCAR1, MRPL13, PPP1R3E, RIC8A, ARFGAP2,
SRI, DYNC1LI1, ATP13A2, UBA7, LRRC46, MIEF2, ZMIZ1, AP2M1, GPR4, SCAF1, SLC33A1, FBXW5, ELFN2, IFIH1, OPRK1, CIMAP1B, GADD45A, MPC1L, GMIP, COPS6, MT1H, PFAS, ZFAT, LRIF1, IL5RA,
ANKRD20A2P, IQCC, DTX3L, FOLH1, RAB11A, IRX4, PARN, GRK5, CASD1, ZNF835, DPY19L2, IPO9, VPS39, RGMB, SEPTIN8, PPIE, SLC26A1, BRIX1, C1orf167, TRPV3, SLC38A12, MATN3, MYH7B, SFRP4, CABLES1,
RIMS1, DYNLT2, MAMSTR, PIK3C2B, APLP1, MAFB, MTPN, TPRA1, RAD52, HGH1, CGRRF1, ARHGEF19, HIRA, STEAP2, KAT2B, MICAL2, TNFSF12, SORCS3, CHCHD2, NUTM1, USP22, LARP6, WWOX, SYS1, TGS1,
GALNT11, ARHGAP40, ZFAND2B, POLR2L, ASPHD1, HDIP1, RAB31, BMAL1, CCT7, FIBCD1, AMER1, IMPDH1, NECTIN3, DNAJC17, THTPA, TP53RK, ACVR1, SUV39H2, TTLL6, NEURL4, MAP3K15, PEX3, LMTK1, CRYBG1, ACTA1,
ZNF799, PER1, SEPTIN11, SLC22A17, FARP2, GTF2E2, PI16, MGA, ABCD4, MSLNL, MSH2, RALBP1, SCARB1, HRH1, DEXI, CMYA5, MUC5B, STK25, HDAC7, ANKRD27, NSUN7, YWHAG, PHF7, RTTN, SPTBN4,
FBXO21, ARV1, EMC7, CADM3, RNPC3, SLC26A5, MMP24, SMARCE1, SEPTIN1, BEND5, DNAJB1, ERO1B, KCNH2, KNDC1, KREMEN1, CLIP1, MIDN, OPA1, SAMD4A, KLHL26, DRG2, SNAP23, DVL1, HEY1, RNF14,
WDR86, EHD3, EDN2, NUP50, HADHA, PGAM5, DCTN1, TNPO3, MPHOSPH10, PADI2, ASCC1, ISYNA1, NIPSNAP1, ERCC6L2, MYO5B, PCBP4, SPMIP4, MYOD1, RCAN2, UBA2, PEX26, KLC2, FOS, EXOSC4, SEZ6L,
NAP1L1, ZBTB2, RRAS2, GLI2, RMI2, TRAPPC2L, CCDC47, KCND2, GNMT, APPL1, SOHLH1, VMA22, NR4A2, MFGE8, STKLD1, RBM34, ABCC3, EXOC7, SCAMP4, PEA15, PDE5A, HTATIP2, C9orf72, NCBP2, RAB3IP,
HEG1, FBXL17, PRSS12, KLHDC8B, CEP43, FAM3C, RABGAP1L, TM6SF2, ADNP, IGSF22, NUDT4B, TEF, RBM8A, SLC24A3, HDGF, TOP6BL, CCZ1B, OTUB1, POLR3G, SIN3B, THSD7B, IKZF2, PHKA1, DUSP28, FAAP100,
ITPRIPL1, ASPH, KCND3, CELF6, MARCHF9, COL14A1, NAGS, ERH, ZCCHC8, FOXI1, GRID1, NRF1, PRPF6, URM1, GEMIN7, DCBLD2, TIAM1, HPS4, TAFA4, LTA4H, GPAM, CDIPT, CYP26B1, IRX3, UBE2V1,
SUPT16H, PSTPIP1, OTUB2, CAMKMT, DHFR2, PIGQ, USP49, CDK14, NUDT11, EPCAM, TTLL7, TP53I11, MRPL4, CINP, ACACB, ZNF703, MMRN2, FNTB, AVPR1A, LRP5, GABRB2, GUCY1B1, FRA10AC1, TMEM200B, SLC44A2,
GMPS, KCNK2, OSTM1, SESN3, FHIP1A, SLC22A23, VEZF1, ELOF1, GARRE1, HSD17B1, DRAM2, NEK2, HSPE1, TBX15, FXYD7, NT5C, C2CD3, LUC7L2, MFSD1, FAM162A, HRK, CAMK2G, ZNF860, B4GALT7, IRAK4,
NOD2, RNF152, KAZALD1, ZNF274, OGFR, NPTN, DCLK1, GADD45B, GFPT2, CSPG5, TM2D3, CALD1, SH3GL2, ABHD14A-ACY1, TRABD2B, PBX4, RAPGEF5, ZNF570, UBALD2, ACY1, GNA15, LUZP2, CNN3, GAL3ST3, TRIM71,
SGCB, TMEM265, HOMEZ, IRF4, EXD3, HNRNPF, LANCL2, ABHD17B, TM7SF2, INTS10, KCTD6, CKM, LPAR2, PTPN13, ASIC2, MNT, MYO15B, GBX1, TOPBP1, KPNA1, DDX52, GPR143, NOVA2, STK33, MCM9,
KCNK1, RNF166, SKIL, PIGH, C15orf61, SPCS1, BEND4, FBXO39, AHCTF1, CH25H, PTBP1, ALOXE3, CCNH, MATCAP1, TAF6L, KRT86, EFR3A, FOXM1, HARS1, UQCC2, SEMA3B, TYK2, SRSF2, GMDS, GREM1,
KLHDC9, PLAAT5, EPHB3, CHCT1, SEMA7A, PLA2G12A, SKIC8, MND1, DALRD3, COPZ2, TSR1, CCDC40, CTDSP1, MTRR, EOLA1, USB1, C2, UBQLN4, DGKI, CENPM, MINAR1, AMFR, GALK2, EME2, UAP1L1,
ATOH8, MAL2, DBNDD1, TREX1, GAMT, TMEM154, PSMC2, ITGB3BP, RBM14, RNFT2, SKI, WDR76, KIRREL2, GPBP1L1, BORCS5, LSM12, CD58, YIF1B, LMBRD2, SLC8A1, NACC2, SRGAP1, FAM135B, RNF34, CPEB2,
FXYD6, ZC2HC1A, ESAM, GNB1, CACNG4, MCF2L, LMTK2, PROK2, TBC1D8B, CENPX, ABHD15, KCNIP4, PRKAA2, C11orf96, CRTAC1, HDAC2, SIM2, AURKAIP1, NRXN1, TRMU, RAPGEF4, SPATA33, VDR, ZBTB1, TMEM183A,
RSPO4, OSBPL5, RAD9A, RGS12, HIVEP1, KIF2A, ZNF593, DHRS4L2, FOXJ1, FAM107A, MYSM1, QPCTL, BTD, GUK1, CLCN6, RASSF7, SLC16A6, SNX15, GPSM1, ZSCAN16, PLXNB1, LHCGR, KLHL20, CLYBL, VPS37B,
ZNF778, CPLX1, VGLL3, PSMA5, B4GALNT3, MEGF8, DEK, TMEM68, TRAPPC10, RAB26, MRAP2, ACKR3, RAPGEF6, NID2, ADAMTS2, TRAPPC5, CIPC, MCRIP2, SRM, OPRL1, KIAA2013, DFFA, SET, CSRNP1, UBE2H,
UQCR11, NMRK1, HSD11B1, PTCH2, MAGIX, MYLK, MMD, ATP6V1C2, TLN2, CADM2, HSPB1, STARD7, MYEOV, SYT5, TBXT, PCYT1A, SP140L, COL19A1, MIB1, PLCG2, TAGLN2, KIF5A, THSD4, NAT16, ERAL1,
MELK, MKRN1, CERS4, GATD1, ANKEF1, MBOAT7, DOCK3, VWA5B2, NOP9, LATS1, TSEN15, FGF4, ROBO1, AKAP8, NFIL3, EVX1, RNF170, WDFY3, GAA, SENP8, PRICKLE4, PPP1R8, FBXO7, TPM4, ZNF579,
SNAI2, SPHKAP, ATP8B1, ZNF350, TNS2, FHL1, SLC4A8, GTF2H4, RHOC, RAP2B, CALB2, MAG, ZNF608, ANXA7, ADRA1A, NIPAL4, FYTTD1, BZW2, AIFM3, SPRR2G, PHF8, SINHCAF, DNAH2, PPP1R2B, HNF1A,
ZNF837, KIF4B, C1QBP, FAM120B, SRSF11, PALLD, EMX2, CXADR, TPD52L1, FGF20, TMEM259, SRSF12, PCK2, GAL, ANKRD13A, RUSC1, CASR, RNF19B, SERPINB6, PLEKHA1, WDR24, SELENON, DACT3, ZFP64, GFM1,
FFAR4, ESS2, PSMB5, RNF32, HLA-DMA, CEMIP2, ZNF232, HAP1, ATP8B2, SLC30A3, DRC10, AP1M1, CCL28, PLEKHH1, COPS2, NFYB, SMARCD2, KLHL29, DNAL4, CCDC8, TSEN54, TARBP2, NRP1, SGMS2, FOXA3,
OTUD5, CALCB, LEPROT, FREM2, MACO1, CYP2S1, GEM, SRRM2, ELAVL1, DNAJC13, SLIT1, AHCYL1, RAB11FIP5, LIPH, PGAM1, LDB1, MRM3, YWHAH, ORC6, ZNF696, PTH1R, KDM5A, CACNG2, PCNT, RAVER2,
ADPRS, TRPC3, ECT2L, NWD1, TRPC4AP, RPS28, LRRC8E, KIF14, KCNIP2, CSNK2B, ZNF260, CCDC154, MRPL46, HBM, RTN4RL2, ELMOD1, SGPL1, ATP2A2, NFKBIA, ABCD3, PDGFB, BMPR2, MSLN, DEDD, GPR83,
HES6, AADAT, PKIG, SGIP1, LAMP3, REPS1, METTL3, C3orf18, PPP1R37, METTL22, GMPPB, MGAT2, OARD1, ZC3H14, CNIH2, KAT6B, WDR1, LRRD1, ZNF513, MRPL51, ARHGAP44, IRF3, COL4A2, BSN, ZFP62,
CORO1B, GFRA1, EID3, ZBTB40, RPS26, MDP1, SS18L2, NEURL2, WIPI2, RRP15, KTN1, INPP5E, MANSC1, SLC1A3, FAM221B, RPS6KB1, SLC46A1, TMEM130, POLR2M, TAMM41, TSHZ1, KRTCAP2, FBRS, SURF1, TGIF1,
PRKX, FAM220A, IGSF9B, ITGA4, SLC30A5, BICDL2, BIVM, SCN4A, MOB3A, FSCN1, MBTD1, PRRG2, RALGPS1, NR1D1, TCEAL6, SLC36A4, TESMIN, SLC2A5, CEP55, ADAMTS10, MAPK15, MAP4K2, GFI1B, ANK3, PIGX,
GPC1, RPRD2, FAHD2A, SNRPD2, KBTBD4, HOOK2, PRRG4, CARD11, HIKESHI, PRAG1, HTT, TBCEL, CSNK1A1, PDXK, CHST6, MTPAP, PSMA1, AGL, NUDT22, FAM43A, UNC13D, RRM1, PRKACB, SOCS5, MRPS14,
ELAVL3, STX1A, CRACDL, RERG, SMIM8, MRPL49, ST3GAL4, TRAP1, FAM178B, CDS2, SH3GL1, C8orf76, CDIN1, PPP1R1A, ADSS1, RAB1A, INPP1, RGS6, BNC1, HSPD1, ZFPL1, ZFP37, SREK1, FBXL13, EML3,
LYPLA1, MCMBP, LGALS1, PKP4, FAM193A, ADHFE1, SMIM20, DDX1, CENPT, DHX9, MMAB, POU2F1, RSPO2, RNF11, MTCP1, BOK, PNO1, FOXN3, EML6, GABRE, DEPDC7, PDE12, SMTN, SSR3, HTR5A,
HTRA2, SLC12A4, CALHM2, CYS1, MTFMT, KIFBP, FHL2, UBA52, BMP2K, PAFAH2, ZNF358, FN3K, LIG3, PCDHB3, PYCR3, PJA1, CEP170, TMEM253, EMD, ARHGAP42, COQ10A, PPARG, CROCC, AMN1, TUBB4B,
PPM1E, ZNF141, PRKACA, MSH6, CORO7, SIVA1, RPS20, GLMN, DYNC1LI2, COQ4, CHKB, SCAPER, GABRB3, TMCC1, WNT3A, ETNK1, ESCO1, ACYP2, EIF1AD, IL1RAP, IRS1, PARM1, TRIM13, ZNF646, UTRN,
PAX6, RBBP5, CBX1, URB2, CDKL4, DOT1L, MBP, LTB4R, TEX30, ELMOD2, INSYN2A, ZBTB8A, MC5R, ZNF510, TAB3, FARP1, TMTC4, SLC67A2, EFHC1, DPP9, CEP250, ARMC9, SERGEF, G2E3, TRMT9B,
MOAP1, ATPAF2, PROS1, KBTBD8, PCSK4, SPATA20, GPR6, DLX1, STOML1, HLTF, CLGN, KHNYN, SNORC, ADGRG4, LARP1, ITGB5, CENPS, GDPD2, GRIK4, HYOU1, ZZZ3, PRKAB2, KLF10, HMGB3, FBXL8,
SNX1, ADRA1B, MRPL44, MYO1F, CACNA1B, RPS3, KIF3B, EIF3D, MPP2, YIPF1, ZNF713, CTXN3, FNIP2, PEPD, COX6B2, CCDC112, PIBF1, ZBTB16, BCL3, NPB, RGS7, CHKA, ZBTB39, KCNH3, IFT54,
B4GAT1, TTC28, ACIN1, TMEM209, CCNO, TBK1, UBP1, ETV6, DVL2, ISM1, GSK3B, FLII, BICD2, CCDC88C, BTBD7, DAB1, AHCY, NCK2, ARHGAP39, ATP2A1, RNF138, NIPA2, IQGAP2, ARSK, MYDGF,
ADGRA1, PPP1R21, LRRC45, ITGA3, LGALS3, FCHSD2, RBP1, MYNN, SYNC, ELF2, RPS6KB2, RNFT1, SS18, SSPOP, ADGRL3, CUL2, STXBP5L, PGCKA1, GAN, REEP3, HEATR6, PODN, CLUH, TUBB8, GJB3,
SLC15A1, IMPACT, CFAP263, RBM20, ZNF101, GDF5, LSG1, USP47, CLTA, AAMDC, SLC34A2, NBR1, PPRC1, AARSD1, FBXL20, NRG3, STK3, IST1, SH3GLB1, WDR54, PRPS2, AAR2, DESI2, BFSP1, PTPRA,
DNAAF9, CLCN2, SSPN, GON4L, GPR176, NPM2, NR2C1, ZNF146, MEX3D, ATG4D, PPP1R13L, MRGPRF, CLK1, ST7L, ZNF454, ACP7, PTPRO, CCNYL1, TMEM151A, TMEM175, RRAGC, ZBTB7C, EDN3, NDFIP2, ARHGEF39,
GAREM2, ATPSCKMT, ARHGAP45, PCED1A, MKLN1, ZMYND12, GPSM2, PCBP1, SPOP, BSG, MME, UBTD1, NEUROG2, FGFR2, C6orf89, ABHD12, STAC3, ITGB7, FAM149A, TMEM169, RPTOR, CASTOR3P, DAPK3, CARS1, ZNF507,
IL6R, SPTB, PHYKPL, GFM2, FFAR2, TIMM21, STK40, COL25A1, ZDBF2, LSP1, PDS5B, IQSEC2, QPRT, TMEM214, JSRP1, TBC1D16, NAV2, MXD4, FAIM2, TSNAX, STARD6, LLGL1, TRAF1, MDM4, WNT5B,
PPP3CB, SRPRB, NECAB3, GALR1, RC3H1, C7orf25, DDC, TBX21, PACSIN3, ZNF292, CREBL2, SLC30A8, GALNT17, NNT, MYH14, SLIT2, VIPR1, CIMIP2C, CYP4F22, ZNF517, UCHL3, MAP3K9, DLG3, SPX, PARP1,
CAPN2, ZC3HAV1L, CORIN, CCDC106, FBXO10, SMURF2, AIF1L, TCTA, GTF2H3, ASB1, LAMB1, ZCCHC7, AMPH, UVRAG, RHOT1, COL4A1, PTDSS1, SCARA3, MDH2, STAM2, SMS, FCHO2, PDCD10, RIMKLB, PARK7,
THSD7A, PLEKHA8, RPS8, MAF1, BAD, SPMIP8, COL22A1, PHF24, ANKRD60, SH3YL1, WNT4, H3C1, ST3GAL2, CACNG6, SRPK3, IFT38, BCL7A, ADPRHL1, PPP1CC, STX10, SPPL2A, GGACT, PDIA6, RAP1GAP2, SASS6,
KIAA0930, CENPS-CORT, FGFBP3, LRIG1, RPL36, LRRC8D, PABPC4L, JADE2, IL17RC, SH3BP2, CAP1, BID, ZNF573, WIPF2, SLC44A1, NSUN2, ADCYAP1, ESCO2, DEPDC1, SLC25A25, PSME1, USP39, SETD6, PANX2, SATB2,
NCAPG2, NAA20, ATP5MF-PTCD1, CCDC150, FBXL3, ADAMTSL1, CEP63, SLC29A1, PCNX1, DUSP8, VIPR2, ENO3, RDH10, NUTF2, GPR12, UPF1, PXYLP1, NUP43, LMLN, CDC50A, UNC13A, CLEC12A, SPECC1, TKFC, KCNN3,
USP28, IFNGR1, TRIM28, CBLN2, PLA2R1, ETNK2, CFAP184, NANS, SNRPD3, HMG20B, TMEM219, HS6ST3, NFKBIZ, TGM2, PAK1, PON1, TSC22D2, EXOSC9, MTSS2, CNNM3, RNF212, ZNF688, CLMN, MAP7D1, PARVA,
DNAJC19, RANBP3, MRPL57, CEP295, RHOB, TTYH1, SLC22A31, USP10, UBE2D2, B4GALT3, TMEM97, C4orf36, ANAPC11, NUDT17, SOX21, SMPDL3A, FZD2, GPR27, TIPRL, PLEKHA5, TULP3, RSPH6A, PRKCSH, ICAM3, ADAM9,
LGALSL, CD274, DKK3, SLC6A2, GNB1L, RHBDD1, EIF2A, DEPDC1B, KMT2E, PIGU, DRC3, BCAM, DTD2, DENND1B, EIF4E2, LHX6, BACH2, RAB24, TMEM216, RGS5, GRK2, HMGA1, CDC42BPG, TCF7L2, PDPN,
GPRC5C, DRC11, HDAC4, ANKFY1, ATP4A, STRN3, CTDSP2, KLHL3, ARL8B, COXFA4, EEIG2, EXOC2, YAE1, PAX7, TJP1, AP3M2, GRAMD1B, TOLLIP, CBFA2T3, PTPN3, FAM167A, TPPP3, SUPT20H, RIC3, SIPA1L1,
CALCR, BUD13, TUBB6, PRMT7, XYLB, POLR1E, GRID2, GLI1, TDP2, IPO4, TMPPE, SP5, RNF10, MRPL2, TRIM9, ADRM1, PHRF1, KIF21B, B3GALNT1, RUVBL1, CASP4, WDR59, NTRK3, FBXO28, TBC1D5,
DRC1, FOXF2, MAGI3, FAM149B1, MGAT4A, PPME1, CAND2, ERAP1, KIF26A, CENPA, RASSF8, METTL8, GATA2, F3, TVP23B, TMEM91, APEH, TCF3, KCNJ10, RBPJL, RAMP2, NSA2, VPS9D1, ZNF770, DAGLA,
ARHGEF3, SOWAHB, ZSCAN20, CGN, SPEN, TMEM231, CCDC163, PRR14, TNPO2, STON2, FBXW2, RBMXL2, TXNDC9, ZNF787, DYNC1H1, PTPRT, TSPYL2, SLC38A2, NSD3, KARS1, UBL4A, STK38L, DIDO1, RIPOR1, ARHGAP4,
MTHFD2L, GPR85, HTR6, ARHGEF4, IFI6, ATP6V1A, CYP2W1, ZNF639, TACC2, KCNK4, TBC1D30, TM4SF4, CALHM6, SEZ6L2, CABIN1, PRNP, PALM, PRSS16, CCN5, TLX2, FAM53B, SH3BP1, TXNDC17, PNPLA3, TMEM131,
RFFL, SF3B1, DENND2A, UNC5B, HS3ST1, TSLIG3C, GAS2, NAAA, RCE1, COG8, PHF13, OBSL1, PRRC2B, RBM11, WDR88, UTS2B, IGF2BP3, BEND6, EOMES, BCAP29, CSGALNACT1, ELP1, GPR161, PITPNM2, FAM133A,
DPPA5, FUCA1, DNAJC30, TUBA1B, METTL23, PTPRU, STIL, ARMC8, PPM1M, DLGAP1, KLF11, PPP1R15B, RNPS1, CARHSP1, WDR5, HS1BP3, BCKDK, APBB1, PHLDB2, TMEM150C, EPB42, GFUS, RNF175, GIN1, MED8,
AGO2, PRDX6, UPK1B, ZFP36, HEXD, COL2A1, CNOT7, ZCCHC17, WNK4, ARHGEF17, USP31, HAND2, SORT1, ZNF782, CSK, SUCO, ZNF487, WAC, LIMS1, PDE3A, SUCLA2, ZMAT5, PRKD3, TRBJ2-6, SARS1,
COL1A1, KDM1B, COMMD1, C1orf74, EPS8L1, CUL7, TRIP6, LPIN1, ADAMTS19, OR13A1, CNEP1R1, EIF4G1, SLC25A10, TBX5, SIDT1, AMZ1, FBXO4, CIMIP1, SULT1A1, ATP5ME, ICAM5, SMAD5, HOXB2, PSMD6, TPRN,
SUMO2, C1QTNF8, NIBAN2, FBXO36, BCAR3, SACK1H, PNMA8A, SSTR2, SBNO1, GGPS1, HIGD1A, BBOF1, PEAR1, CLBA1, DEAF1, DXO, MTFP1, TSPAN2, PASD1, VPS26C, CAPZA2, DHX35, RASAL2, HDLBP, REST,
CAD, PCGF3, PDIA4, GHSR, SPATS2, SEC61A2, KHDRBS1, GADD45GIP1, CFAP276, SLC25A43, GPD1L, FANCD2OS, GADL1, NR6A1, XPO1, CDK6, ANKRD13B, APOB, PTBP3, BRI3, CDH23, SLITRK4, LONP1, ZDHHC1, PHLPP1,
SPTAN1, NCOA3, USP29, CATSPER4, NRBF2, ZER1, RHOBTB2, NRK, RASGRF1, SERHL2, TAF5L, CENPB, TRMT1, SH3GL3, MBLAC2, ZNF786, WNT7A, FGF19, KLHDC2, DDX5, HMGN2, HEXB, SHISA4, MEI1, SLC37A1,
CHMP5, WDFY1, ARID4B, CEACAM6, FOXJ2, FZR1, NAALADL1, GAB1, RIPPLY3, MIB2, SHOX, SUFU, TES, KCNN2, CORO6, CYP11A1, RNH1, XKR4, PPP1R3D, CRTAP, SULT6B1, SOX11, EIF2AK4, SUB1, FEZ2,
PPCDC, HMGCLL1, BMPR1A, LCMT1, PSMD9, UACA, RAB9B, AVPR1B, IMPA2, RLF, TRPM6, KATNBL1, TMEM50B, TICRR, MAEL, CLDN14, HDAC9, ASPSCR1, ERBB2, PSMA3, POU4F3, SERP1, COL11A2, SCAF11, ADPRH,
USP25, DECR2, SFTPD, CARD9, PPP1R3F, KIF20B, MYORG, CYP27C1, SFXN1, NRN1, GBP5, KREMEN2, LRRC10B, RCN2, DEPDC4, WDR47, TMEM108, F2RL1, SELENOO, BRINP1, ABCA2, TSPAN1, RIMKLA, LRRC9, WASL,
GPX7, DHRSX, ESPNL, TNFRSF4, SEL1L2, ATP1A1, ADORA2B, MEAF6, CHRNB4, NCOR2, JAM2, SDK1, ISM2, GPAA1, LENG8, PLEKHO1, LHX4, SGK2, PSMF1, TMEFF2, WRNIP1, NCDN, CANT1, DPM1, CLPP,
PDP2, FHIP1B, SNX29, THAP6, DNPH1, NLE1, HPCA, FAM217A, TRAK2, CDK17, HACL1, TTPAL, GPT2, MANBAL, STARD10, PDLIM4, SIRT3, GCLM, TTC7A, CHEK1, XAB2, SKAP2, PTGFR, SCNM1, EEF1AKMT2,
CCDC144A, GLRX5, PNKD, FOXN4, ACD, MX1, SFMBT2, ZNF48, SYNGR2, NCAPH2, BRPF3, STK32B, GLYCTK, EDIL3, VRTN, AGO4, SETD3, SLC35B2, PARP10, AGTR1, PICK1, NNMT, NPW, MTREX, TCF20,
MED10, DFFB, TMEM38A, CHRNA7, MAU2, FBXL16, SLCO6A1, MCC, SDCCAG8, RFC4, KCTD3, SGSH, SLC13A3, UPF3A, CDC45, MIA3, IARS1, ASXL1, ADK, SNX14, MZT2A, MED15, WDR87, SORCS2, RIBC2,
FAM217B, TBX6, RSRC1, IFIT2, HPGD, DHRS11, COX19, NDST1, KCTD20, INTS9, NLRP2, MROH5, NCOR1, TMEM233, PPP1R3B, SSC5D, GTPBP2, LAMP2, INSIG1, ALOX12, WDR13, GTF2B, CCT6A, NCBP3, NPFF,
RARRES1, SMUG1, INSL6, SIX5, ABHD1, LRFN3, DUSP7, TANGO6, RGP1, WWTR1, BIRC6, ZNF652, SLC35G1, SHOC2, BMF, TELO2, TENT4A, ACAD9, BCL2L1, ABRAXAS1, MOCS3, PPIP5K2, ZNF16, ROCK1, POLR1B,
TANC1, NUMB, L3MBTL4, CD83, CES4A, NSMF, MORC2, TTC3, HEYL, NINJ1, GSDMD, MDK, XTBD1, ACSS3, SETD1B, KMT2A, DNAJC11, MED24, NOL4L, LPAR1, PTPN18, ATP6V0A1, DAB2, GALNT18, PPCS,
RHOD, RNF121, LARGE2, FKBP8, ZFYVE27, PRTG, PPP1R14B, OSER1, GREB1L, RPP30, RPS6KA4, CYFIP2, PTGIS, GALNT16, REC8, ZNF800, POGLUT2, NFATC1, SYCP2, RSPH14, GPAT3, ZNF8, PIK3R2, HID1, MMP2,
RBBP4, ALDH1L2, SETD1A, PC, MYEF2, OXTR, RBL1, PCSK1N, FHIP2A, SRCIN1, RPS6KA1, WASF2, PARVB, YWHAQ, SPNS2, LDLRAD4, LIN52, FLT3, SELL, KIF12, CADPS2, ASB7, UBTF, SCAP, ZIC2,
DUSP23, PHLDA3, LIME1, TRAF3, CAMTA2, ZNF689, HEATR1, USP14, GNPNAT1, SMIM1, TOX4, PTGR3, ADAM20, NIPAL3, IZUMO2, CDCA5, SMC5, GMNC, NUP58, GJA3, ETFRF1, GNA13, VAMP4, MAPRE3, CYP26C1,
CTBP1, CXorf58, PSD3, JPH1, SLC35G5, PECR, RAB4A, CCDC117, CREG1, TCF19, RAB9A, NDUFV3, EPHA1, PARP9, CATSPERH, PLXNC1, CYP39A1, TOM1L1, PAWR, FOXE1, ABHD8, PDK1, PFKP, UNC119B, SLCO3A1,
GLIPR2, GPSM3, TMED1, MVB12A, HDHD5, PMS2, TMC6, NMT1, PEX1, TLCD1, ARSD, CBLN4, PPP1R9A, MRPS11, TCEAL3, MYO3A, ANKRD62, GALNT7, CCM2L, ATG16L2, ZZEF1, HCN3, N4BP3, SRD5A1, FBXO44,
USP6, ZNF768, IKZF3, MCTP2, CDC42SE2, UNC79, BRD8, NAA15, UHRF1, AHRR, UGP2, C6orf62, LRATD1, MT1E, HEPH, DCK, NKAIN2, GALNT13, SARAF, TMUB2, AGBL2, ELL, TOX3, TMEM18, ITGBL1,
MKX, ANKRD30A, SPAG6, ZNF862, TMEM8B, RHOF, TENT5C, TRIM36, LEMD3, SCD5, RAD51AP1, TAF7L, ZNF549, ADAMTS18, DUS1L, DGKQ, ST3GAL6, CCDC88B, VLDLR, PLXDC2, EVC2, PGGHG, HM13, SMAD3, KCNK6,
CRBN, KRT10-AS1, CABYR, ADGB, SLC25A30, NKAP, CFAP73, SELENOS, TUT1, TNFAIP2, MIOS, ITPKC, PTER, COA8, RICTOR, ENTPD8, HNF4G, ERG, TRRAP, PDXDC1, KIFAP3, TLX3, RNASEH2B, PPTC7, RRM2,
TRAF2, SLC38A10, PRMT5, CHD9, RAB5A, DEGS1, NAPG, DGKA, DBX2, NXN, DIS3L2, ZNF354B, SHISA5, CCDC124, RFTN1, GET4, KDELR3, CHD8, ARHGEF26, C11orf87, ANKRD24, NR1I2, TFG, CTU2, ALG12,
PLAC8, SLC6A12, PCOLCE2, CNTNAP5, USP45, NT5C1B, NKX2-3, ATG9B, DGKD, CREBBP, SUSD1, WT1, LCOR, SLC5A3, YTHDC2, GRIN2C, COX6C, CACNB2, PABPC4, BEAN1, E2F8, IRX6, BROX, PGS1, IGHV1-2,
LCN6, IKBKB, ANKS3, PKMYT1, NT5C2, PCMTD1, METTL17, SLC25A22, SELENOM, MAP4, DNAI4, ZNF449, RUSF1, CA2, FOXI2, DNAI7, HPCAL4, SLC38A6, HNRNPA2B1, ST6GALNAC3, NBPF3, METTL2B, MTCH1, GRM5, CCNK,
TUBGCP5, DHRS7, IRF2, FKBP6, NBPF1, METRN, TWF2, CDON, SH3BGRL3, MOXD1, TMEM256, M1AP, SLC38A4, TMEM182, AQP4, KIF11, ACAA1, PIEZO1, SENP1, HAUS7, PPP1R36, CBX3, TM9SF1, ABCD1, SRSF5,
KITLG, ZPR1, TMEM181, FAU, RBM38, PTP4A2, YAF2, IMMP2L, ADCK2, TIMP2, DSC2, RBBP6, CYB561D1, TAF8, TOM1, TCFL5, PPOX, ABCA4, CCDC18, PTGES3L, EXOC6, CD164, ATP7A, CD164L2, LEP,
CYB561A3, SIL1, PAXIP1, IPO11, RDH13, ADAMTS17, H4C1, CFAP68, NLRC5, ADAT2, NRIP1, PLXND1, AEBP2, SVIL, PFKFB2, JMJD6, CHPT1, MYH9, EXT1, SELENOH, CNGA4, OTUD7A, UBAC1, ACSF3, PRKD1,
SCRT1, SPTBN1, GATAD2A, ZSCAN1, PRRC1, RCBTB1, AKT1S1, RAB39A, CACNA1E, ZFHX2, MAPKAPK3, ATG10, NRROS, CDK5, SHLD2, SULT4A1, CCSER1, EIF3A, EZR, WTAP, TMOD3, COL26A1, ATCAY, SLC41A2, EHBP1,
TGFB2, LYSMD1, PPT1, DHTKD1, TMEM186, MOB3B, ZNF41, EYA4, SPOCK3, YWHAB, TAF5, ITPR1, PGAP6, FIS1, CALU, SNX30, NOD1, DOCK11, PACSIN1, RDX, NOC3L, MIXL1, CUX1, ADAM19, ESRP1,
DCAF12L2, THNSL2, GPR63, SRGAP2, JAK2, SH2D3C, TTC23L, SDC1, HBP1, SLC9B1, MYCBP2, NFATC4, SAMSN1, TAOK1, ZNF224, COIL, PUS1, ENTPD2, ACOT8, RAD51D, SLC8B1, PXK, PPP2R3B, SPESP1, SKA3,
C7, STIMATE-MUSTN1, EFHB, RELT, USP15, HACD1, PRKCQ, KCNIP1, SNX7, MAP6D1, MATK, NDC80, SYNJ2, AMOTL1, KCTD11, SPINK2, ZBTB20, RSL24D1, RXFP3, PORCN, CEBPG, CEP41, LIPM, FADS2, ALDH3A1,
SREBF2, PKP3, IFNLR1, ADGRF3, PCYT2, TPI1, MOB3C, FAM227B, GPER1, DDAH1, ADIPOR2, CERS1, MRPS22, BUB1B, THYN1, ZNF512B, STXBP1, CLN5, MST1, CYBRD1, PVALB, NDUFB10, OPTN, GSDMA, ADAP2,
CHL1, GLB1L, SSRP1, ATP6V0C, NAXE, DNAJC7, PNMA3, DNAJC6, MBD3L1, AZIN2, TAF10, LMBR1, ZNF280D, FBXO34, NT5C3A, ACP6, CEP128, TSLIG3B, CASK, SSU72, SMG6, CPEB3, CAPN12, ROMO1, SNX2,
SLC23A2, PTPN11, STX8, PSEN1, SLC35B1, TNS4, HCFC2, SCAND1, TTL, EMC3, CNNM4, SENP7, CARS2, APOL2, PPWD1, SNAP47, SLX9, MEX3B, HS3ST3A1, MDFIC, CHMP1A, BCCIP, TAC1, BCL2, SURF6,
SLC37A2, NPHP3, SMIM12, ZFYVE9, ZNF174, KLF4, DDX55, FNDC3B, TMEM126A, GYS1, PARL, ZBTB42, SOHLH2, ORMDL1, CPSF4, ANKLE1, ZNF536, SDHAF2, GPR75, MRPL1, ZC3H12A, SYCN, CDKN2B, PLSCR2, PRKAG1,
CLEC4C, CYB5A, YIPF2, ZNF333, PMAIP1, SDF2L1, CLDND1, CDC42, MYOCD, VAPA, FSIP2, JARID2, POU3F3, GPCPD1, ZSWIM3, CNTLN, KDSR, S1PR2, UBE2E1, NQO2, CAMSAP2, TSPAN19, DCLK2, HDAC10, GRAMD2B,
OCLN, GSTZ1, ZNF740, ARL1, SUGT1, DPF3, ZNF524, TTLL11, CPLX3, IL10RB, LSM3, RPL35A, SLC25A1, NECAP1, COL1A2, PLEKHF1, TMEM145, ARHGAP10, WNT10A, ARHGEF28, RPL29, TRABD, PFDN5, ISL1, KCNK12,
RASL12, GLIS1, ABCA13, PCBD2, TMEM70, SLC52A2, CYB5R2, WASHC4, SPINK13, FAM9C, APBB2, ZBTB25, MBD3, KEAP1, RHCE, INTS8, SNRK, SECISBP2, PITX3, YY1AP1, CKB, AP4S1, GCNT3, ADRA2B, CARM1,
DLG1, MTF1, UNC93B1, HSBP1, AIRE, HSD11B2, TMEM170A, AS3MT, SLC29A3, PDZD7, CDK2AP2, DENND11, LRBA, CENPH, PDZD8, GRB10, MOSMO, NOS1AP, ANKRD11, FAM135A, PRRG3, CYTL1, RNF7, ATXN7, GRIK3,
TMEM255B, C1QL4, GDF6, PPM1H, MAP1LC3A, CPAP, GGT7, MLLT3, ELMOD3, THOC3, GPR156, SLC7A2, SLC25A40, LRRC1, FPGS, EGFL6, OMA1, CCDC13, RMC1, GLP1R, COX6A2, METTL9, PROM1, SYT7, RPS19,
BCAN, ICA1, MPPE1, ZFYVE21, ERN1, SLC9A2, RAB37, ASCC2, PRSS3, PXDNL, CIMIP2B, TMX2, HMOX2, ZNF264, ANKRD37, GRM6, PRP4K, HOMER1, MARVELD1, C10orf53, BORCS7, SPRY4, CD9, MMP11, SYNRG,
LOXL4, ARPC4-TTLL3, CCDC107, PURG, C9orf50, STIP1, SAMD3, TBL2, GJD2, PRXL2A, PIKFYVE, TAFA5, POU2F3, GTF2A1, BRME1, CRISPLD2, KIF22, GRAMD4, SYS1-DBNDD2, NOX5, CA12, INVS, ZNF711, KANSL2, WDR37,
EMILIN2, NACC1, CITED2, UMPS, OSTF1, VDAC2, RAP2C, SLIT3, KCNQ3, KCNJ5, DMRTC2, TENM4, ADD1, ESPN, CDC40, PIK3R5, ZFC3H1, DIPK1A, LIFR, ZNF546, PGBD2, CRKL, ZNF391, DUSP6, LRRC37B,
NIBAN3, BAIAP3, OTOP3, ERI2, PLEKHM2, DOK1, SLC25A16, EXOSC1, TOR1A, HOXD13, DNAAF11, VANGL2, EPHB4, DOC2B, TBC1D17, INPPL1, PRDM4, PUM2, HSDL1, ATR, TTC7B, GTPBP6, GKAP1, POLR2H, SMAD7,
PCDH9, PEF1, DPH5, TBC1D9B, PCGF2, QSOX1, ORAI2, PEX5L, NT5C3B, GALE, COL16A1, SYT6, ZBED5, COA3, TTC9B, CHID1, COPS8, SP1, CRYM, SORD, WNT1, ZNF410, CHST3, PPP1R3C, GORASP1,
FUNDC2, CARD19, PIGBOS1, NUCLEOLIN, PLSCR3, MRTFB, CYB5R1, LBX1, RFXANK, VMAC, RXYLT1, C8orf58, PIWIL2, NSL1, SLMAP, SIGLEC15, BLTP3B, CDK9, RIF1, VRK2, PNPLA6, ATP6V1B2, TUBB3, STRIP2, SLC27A1,
MICU2, CRELD2, OSGEPL1, SYNDIG1, ZNF606, PLEKHO2, ATF7-NPFF, NPM1, RASGRF2, UBE2Z, AP1S2, CRHR1, ZNF747, AJAP1, ETV3, RBM45, ZFP82, FOXP4, ASPA, POGZ, RAD51, KCNN1, INO80, PDPK1, DNAJC22,
ATP2B3, CDHR3, IGLV3-22, PPP1R3G, SLC35A3, PDHB, FAM199X, BICRAL, ZNF638, PJVK, CTSO, ST8SIA2, SMIM10L1, FNDC3A, GVQW3, KAT6A, UBE2W, POLK, AFF1, NR1H3, BDH1, IRAK3, TGFB1, NIM1K, ARHGAP8,
B3GNT4, PTPRS, MAL, PCTP, SCPEP1, PURB, GLB1, VMA12, PHF3, NFATC2, VPS53, PRR14L, PRC1, SLC27A6, INHA, TUBGCP4, ZDHHC9, FKBP11, PTBP2, FASN, PTHLH, IRX5, GK, MYO1B, ALKAL2,
SCYL3, IVNS1ABP, TRIM52, PPP3CC, PGA5, MACROD2, SLC4A3, CACNA1F, MRPL20, CTU1, CSRP2, EEF1B2, TENT5A, DMD, RAD21, ANO5, NEFL, DLEU7, MARK4, SLC26A10P, NTRK1, PSMD2, MGME1, TMEM41B, SNTG1,
ZNF80, CCDC178, REEP6, DTYMK, UFM1, LHX1, CFDP1, ST3GAL1, RPL37, POLR2J, ZDHHC4, PLPP2, LYL1, DAP3, ENGASE, SHD, CDH7, ITGA9, FSAF1, SLAIN1, ITGB1, PRR35, CDK7, UBAP1L, ADGRB2,
UQCC6, KCTD17, POLD2, CTR9, CNTN5, TYW3, VSTM4, TLE5, ECH1, RPL35, ASZ1, KDM4B, AURKA, CEMIP, STIM2, DGLUCY, TRAPPC8, ESR2, CCL2, CTNNB1, BMS1, PERP, G6PC3, ENO4, PPHLN1,
PRKRIP1, DAD1, ZC3H15, SEPTIN14, MROH6, EVPL, THEM4, SLC52A1, SLC2A6, RHBDL2, ARHGAP9, FANCM, NSUN6, RNF149, NATD1, CFAP99, TRAV12-1, GNE, SYNE2, CWH43, PODXL, UHMK1, STXBP5, FRMD5, RPL7
